Organism: Homo sapiens
Source: DIANA-TarBase v9

Targets supported by HITS-CLIP (1):
GOLPH3

microRNA: hsa-miR-4690-3p
